Organism: Homo sapiens
Source: Alliance of Genome Resources disease annotations
Evidence codes: IAGP association of genotype and phenotype

Associated genes (1):
- RDH12 (retinol dehydrogenase 12): implicated, IAGP

Disease: Leber congenital amaurosis 13
A Leber congenital amaurosis thatis characterized by mild or absent hyperopia, transient improvement of visual acuity, and eventual macular atrophy with severe disease progression and has material basis in mutation in the RDH12 gene on chromosome 14q23.3.
Identifier: DOID:0110330
Synonyms: LCA13; RDH12-RELATED CONDITION
Parent terms: is a autosomal dominant disease; is a autosomal recessive disease; is a Leber congenital amaurosis
